PMC9729111-41588 2022 1233 MOESM4 ESM.xlsx-ST18-Unnamed 5 ST18
Homo sapiens, Enrichr library Rummagene transcription factors

Study: PMC9729111
Set type: gene sets mined from supplementary tables of open-access papers
Resource: https://rummagene.com/

Genes (40):
- NME7 (NME/NM23 family member 7)
- REST (RE1 silencing transcription factor)
- LIPA (lipase A, lysosomal acid type)
- B9D2 (B9 domain containing 2)
- ANGPTL4 (angiopoietin like 4)
- DAGLB (diacylglycerol lipase beta)
- CCM2 (CCM2 scaffold protein)
- RGL3 (ral guanine nucleotide dissociation stimulator like 3)
- FN1 (fibronectin 1)
- SH2B3 (SH2B adaptor protein 3)
- SLC22A1 (solute carrier family 22 member 1)
- C1S (complement C1s)
- PRDM16 (PR/SET domain 16)
- MCM7 (minichromosome maintenance complex component 7)
- SWAP70 (switching B cell complex subunit SWAP70)
- VPS11 (VPS11 core subunit of CORVET and HOPS complexes)
- ZNF3 (zinc finger protein 3)
- ZC3HC1 (zinc finger C3HC-type containing 1)
- UNC13D (unc-13 homolog D)
- PCSK9 (proprotein convertase subtilisin/kexin type 9)
- CFTR (CF transmembrane conductance regulator)
- GEM (GTP binding protein overexpressed in skeletal muscle)
- LAMB2 (laminin subunit beta 2)
- PNPLA3 (patatin like domain 3, 1-acylglycerol-3-phosphate O-acyltransferase)
- LOXL4 (lysyl oxidase like 4)
- XPO6 (exportin 6)
- STAT2 (signal transducer and activator of transcription 2)
- RRBP1 (ribosome binding protein 1)
- ITGB5 (integrin subunit beta 5)
- GPSM1 (G protein signaling modulator 1)
- COQ10A (coenzyme Q10A)
- LPL (lipoprotein lipase)
- HNF1A (HNF1 homeobox A)
- MTMR11 (myotubularin related protein 11)
- KCNJ13 (potassium inwardly rectifying channel subfamily J member 13)
- SCUBE1 (signal peptide, CUB domain and EGF like domain containing 1)
- APOE (apolipoprotein E)
- TNS1 (tensin 1)
- RRP1B (ribosomal RNA processing 1B)
- SERPINA1 (serpin family A member 1)
